Butyl 4-hydroxybenzoate
Homo sapiens, DSigDB

Evidence: PubChem bioassay activity

Targets (6):
- ESR1 (estrogen receptor 1): Potency 8.8163 uM; Potency 13.3332 uM; Potency 13.8526 uM; Ratio Potency (uM) 14.8009 uM
- PPARG (peroxisome proliferator activated receptor gamma)
- CYP1A2 (cytochrome P450 family 1 subfamily A member 2)
- NFE2L2 (NFE2 like bZIP transcription factor 2): Potency 30.6379 uM; Ratio Potency (uM) 49.1509 uM
- AR (androgen receptor): Ratio Potency (uM) 45.3485 uM; Ratio Potency (uM) 51.5175 uM
- CYP2C19 (cytochrome P450 family 2 subfamily C member 19): Potency 6.3096 uM
